ZNF684 (zinc finger protein 684)
Homo sapiens, ChEA3 tissue library, heart

Content: genes co-expressed with the factor in samples of this tissue

Co-expressed genes (300):
ZNF181, ZNF248, TNNI3K, CRPPA, NDUFAF5, MRPL50, TTC33, MLF1, TUBE1, ARL14EP, FAM76A, DCTN6, PNPLA8, CHRM2, IMMP1L, SMIM30, MTERF2, ZNF781, DPH6, SLC16A14, FBXL17, CPEB3, KBTBD3, LYSMD3, PDSS2,
ZNF680, TM2D1, PEX2, DNAJC28, LPAR6, DENND1B, CYP39A1, TRAF6, ZNF230, ESRRG, CFAP418, MORC3, KRABD2, BKGD, FAABTP, ZNF615, CDADC1, APOOL, GAS2, TEFM, PIP5K1B, FBXO3, ZC2HC1C, MRPS28, PPP2R3C,
CD47, DNAI7, FBXL3, ZNF570, PRDX3, NUDT13, FASTKD1, TENT5A, RICTOR, RCHY1, TMEM170B, EPM2A, OXSM, TRIM23, DPF3, ZNF540, NMD3, JAK2, ZNF542P, MIA2, PPP2R5C, OXR1, FHIT, HSF2, NAA30,
AFG1L, SLC25A40, PTGR2, PPP1R3D, MFSD8, FPGT, EFHC2, LIAS, BIVM, PLEKHF2, CCDC121, KLHDC2, TCAIM, MYNN, PAIP2B, PIBF1, ITCH, JAZF1, OPA1, ZFAND1, LRRC39, MEF2A, LIPT1, RAB33B, FASTKD2,
CD28, DAAM1, ZBED8L, NLRC3, TSPAN12, LIN9, EIF1AX, ASCC1, COG5, MRPL1, SLU7, P2RY13, SETDB2, PTCD2, ZNF599, GZF1, IFIH1, CCT6B, WDSUB1, AP5M1, FGF12, RAB9B, AGL, COMMD10, IFIT5,
B3GALNT1, ATP5MK, H2BC21, PPP2R3A, ZNF658, FAM110B, ZBED8, FRMD5, ETFRF1, ZNF41, AGTR2, DUSP28, RBM18, PPP1CB, CEP83, NLRC4, ZNF563, QTMAN, IBTK, ZNF791, CHUK, SGCB, TARS3, SOS2, PDIK1L,
PLD1, NDUFB5, HELQ, FBXW7, FSD2, PPARGC1A, MMUT, IHO1, SESN1, C18orf32, TMEM67, ITGB1BP2, UFL1, ASXL2, IFTAP, CTNNA3, ZFP3, LYRM1, TBC1D23, TOB1, ZC3H8, FCHO2, PIK3CA, GABRB1, RD3L,
TMEM126B, TAF9B, PCCA, ZNF572, ZNF844, KATNAL1, ZNF14, GFM2, HYLS1, MRPS14, ZNF132, NUDT16L2P, TIMM21, ZNF577, PRMT9, LYRM7, NIPSNAP2, PLCXD3, DOP1A, EPM2AIP1, EFCAB7, CASQ2, ARV1, RMDN1, LIN7A,
MDH1, PLAG1, FHL2, ABCD3, YAF2, THAP2, SNX13, HOMER1, ZC3H12C, CD58, ZNF780B, KLHL7, UBR3, CNOT4, QRSL1, CEP85L, NEK1, ARL15, ZFYVE16, CUL5, TMEM74, TTC32, PRORSD1P, NDUFA5, DPY19L2,
PLGRKT, NNT, NDUFS1, ZYG11B, ZNF487, LNX2, PLN, ZNF17, RNF19A, CPNE3, MITF, GABRA4, KCNA4, PDLIM5, TOMM70, GSAP, SYCP2, PPP1R3G, ATE1, ABCA5, KIAA1143, RNF13, APOBEC2, PTPRR, ATP8B4,
TRAPPC6B, SLC25A46, RABL3, LNPEP, ZNF790, ATAD1, NDUFAF4, CDKN2C, DRC8, CTC-325H20.7, PNRC2, ZBTB43, TIMM8A, ZNF438, RNF43, MRPS30, CCSER2, SYDE2, LYSMD1, ZMYM6, APPL1, CBR4, TDRD3, TMEM71, C9orf72,
PLCL2, MTUS1, ZNF586, ABHD18, SAR1B, CEP70, PRKAA2, TBC1D4, PEX13, SFMBT1, SMIM11B, NR3C2, LZIC, DNAJC27, FAM81A, ARMCX1, LANCL1, RNF146, ZNF98, CLPX, SEPSECS, FAM185A, ARMC8, ANKMY2, YY1AP1
